microRNA set: cytokine production
Species: Mus musculus
Database: miEAA, miRPathDB GO Biological process mature

microRNAs (6):
- mmu-miR-142a-5p
- mmu-miR-148b-3p
- mmu-miR-152-3p
- mmu-miR-1960
- mmu-miR-369-5p
- mmu-miR-378a-3p
